Organism: Rattus norvegicus
Source: Alliance of Genome Resources disease annotations
Evidence codes: IDA direct assay; IEA electronic annotation; IEP expression pattern

Associated genes (392):
- Ace: implicated via orthology, IEA based on ACE (Hsa)
- Ackr1: implicated via orthology, IEA based on ACKR1 (Hsa)
- Acsl3: implicated via orthology, IEA based on ACSL3 (Hsa) | marker via orthology, IEA based on ACSL3 (Hsa)
- Adam28 (ADAM metallopeptidase domain 28): implicated via orthology, IEA based on ADAM28 (Hsa)
- Adipoq: implicated via orthology, IEA based on ADIPOQ (Hsa)
- Adipor1: implicated via orthology, IEA based on ADIPOR1 (Hsa)
- Adipor2: implicated via orthology, IEA based on ADIPOR2 (Hsa)
- Adm: implicated via orthology, IEA based on ADM (Hsa)
- Adsl: marker via orthology, IEA based on ADSL (Hsa) | marker, IEP PMID:2937404
- Agr2 (anterior gradient 2, protein disulphide isomerase family member): marker via orthology, IEA based on AGR2 (Hsa)
- Agt: implicated via orthology, IEA based on AGT (Hsa)
- Agtr1a: implicated via orthology, IEA based on AGTR1 (Hsa)
- Agtr1b (angiotensin II receptor, type 1b): implicated via orthology, IEA based on AGTR1 (Hsa)
- Aif1l (allograft inflammatory factor 1-like): marker via orthology, IEA based on AIF1L (Hsa)
- Akr1a1: marker via orthology, IEA based on AKR1A1 (Hsa)
- Akt1: implicated via orthology, IEA based on AKT1 (Hsa)
- Alox12: marker via orthology, IEA based on ALOX12 (Hsa)
- Alox5ap: implicated via orthology, IEA based on ALOX5AP (Hsa)
- Amh: marker via orthology, IEA based on AMH (Hsa)
- Antxr1: marker via orthology, IEA based on ANTXR1 (Hsa)
- Anxa7: marker via orthology, IEA based on ANXA7 (Hsa)
- Apc: implicated via orthology, IEA based on Apc (Mmu)
- Apex1: implicated via orthology, IEA based on APEX1 (Hsa)
- Apoc3: marker via orthology, IEA based on APOC3 (Hsa)
- Apoe: implicated via orthology, IEA based on APOE (Hsa)
- Areg: implicated via orthology, IEA based on AREG (Hsa)
- Arid1a: implicated via orthology, IEA based on ARID1A (Hsa)
- Asf1b: marker via orthology, IEA based on ASF1B (Hsa)
- Atad2: implicated via orthology, IEA based on YTA7 (Sce)
- Atad2b: implicated via orthology, IEA based on YTA7 (Sce)
- Atm: implicated via orthology, IEA based on ATM (Hsa)
- Atr: implicated via orthology, IEA based on MEC1 (Sce)
- Aurka: implicated via orthology, IEA based on AURKA (Hsa)
- Bad: marker via orthology, IEA based on BAD (Hsa)
- Bag1: marker via orthology, IEA based on BAG1 (Hsa)
- Bard1: marker via orthology, IEA based on BARD1 (Hsa) | implicated via orthology, IEA based on BARD1 (Hsa); IEA based on BARD1 (Hsa), Bard1 (Mmu)
- Bax: marker via orthology, IEA based on BAX (Hsa)
- Bax-ps2: marker via orthology, IEA based on BAX (Hsa)
- Bcar1: marker via orthology, IEA based on BCAR1 (Hsa)
- Bcas2: implicated via orthology, IEA based on BCAS2 (Hsa)
- Bcas3: marker via orthology, IEA based on BCAS3 (Hsa)
- Bcl2l1: implicated via orthology, IEA based on BCL2L1 (Hsa)
- Becn1 (beclin 1): marker via orthology, IEA based on BECN1 (Hsa) | implicated via orthology, IEA based on VPS30 (Sce)
- Becn2: implicated via orthology, IEA based on VPS30 (Sce)
- Bik: implicated via orthology, IEA based on BIK (Hsa)
- Birc2: implicated via orthology, IEA based on BIRC2 (Hsa)
- Bmp4: marker via orthology, IEA based on BMP4 (Hsa)
- Bmp6: marker via orthology, IEA based on BMP6 (Hsa)
- Bmp7: marker via orthology, IEA based on BMP7 (Hsa)
- Brca1: implicated via orthology, IEA based on BRCA1 (Hsa); IEA based on BRCA1 (Hsa), Brca1 (Mmu)
- Brca2: implicated via orthology, IEA based on BRCA2 (Hsa), Brca2 (Mmu)
- Brip1: implicated via orthology, IEA based on BRIP1 (Hsa)
- Btg2: marker via orthology, IEA based on BTG2 (Hsa)
- Casp3: marker via orthology, IEA based on CASP3 (Hsa)
- Casp7: implicated via orthology, IEA based on CASP7 (Hsa)
- Casp8: implicated via orthology, IEA based on CASP8 (Hsa)
- Casp9: marker via orthology, IEA based on CASP9 (Hsa)
- Cav1: marker via orthology, IEA based on CAV1 (Hsa) | implicated via orthology, IEA based on CAV1 (Hsa), Cav1 (Mmu)
- Cbs: implicated via orthology, IEA based on CYS4 (Sce)
- Cbx7: implicated via orthology, IEA based on CBX7 (Hsa)
- Ccnb1: marker via orthology, IEA based on CCNB1 (Hsa) | implicated via orthology, IEA based on CCNB1 (Hsa)
- Ccnd2: implicated via orthology, IEA based on CCND2 (Hsa)
- Ccne1: marker via orthology, IEA based on CCNE1 (Hsa)
- Ccng1 (cyclin G1): marker, IEP PMID:23791885
- Ccr5: marker via orthology, IEA based on CCR5 (Hsa) | implicated via orthology, IEA based on CCR5 (Hsa)
- Ccr6: marker via orthology, IEA based on CCR6 (Hsa)
- Cd55: marker via orthology, IEA based on CD55 (Hsa)
- Cdc25c: marker via orthology, IEA based on CDC25C (Hsa)
- Cdh1: implicated via orthology, IEA based on CDH1 (Hsa)
- Cdh13: implicated via orthology, IEA based on CDH13 (Hsa)
- Cdk1: implicated via orthology, IEA based on CDK1 (Hsa) | marker via orthology, IEA based on CDK1 (Hsa)
- Cdk13: marker via orthology, IEA based on CDK13 (Hsa)
- Cdk2: marker via orthology, IEA based on CDK2 (Hsa)
- Cdk4: marker via orthology, IEA based on CDK4 (Hsa)
- Cdk7: implicated via orthology, IEA based on KIN28 (Sce)
- Cdkn1b (cyclin-dependent kinase inhibitor 1B): implicated via orthology, IEA based on CDKN1B (Hsa)
- Cdkn2a: implicated via orthology, IEA based on CDKN2A (Hsa)
- Cdkn2b: implicated via orthology, IEA based on CDKN2A (Hsa)
- Cfb: marker via orthology, IEA based on CFB (Hsa)
- Cga: marker via orthology, IEA based on CGA (Hsa)
- Chek2: implicated via orthology, IEA based on CHEK2 (Hsa)
- Chi3l1: marker via orthology, IEA based on CHI3L1 (Hsa)
- Cks1b: implicated via orthology, IEA based on CKS1 (Sce)
- Cks1l: implicated via orthology, IEA based on CKS1 (Sce)
- Cks2l1: implicated via orthology, IEA based on CKS1 (Sce)
- Clu: implicated via orthology, IEA based on CLU (Hsa)
- Comt: implicated via orthology, IEA based on COMT (Hsa) | marker via orthology, IEA based on COMT (Hsa)
- Crp: marker via orthology, IEA based on CRP (Hsa)
- Cse1l: implicated via orthology, IEA based on CSE1 (Sce)
- Csf1: marker via orthology, IEA based on CSF1 (Hsa)
- Csf1r: marker via orthology, IEA based on CSF1R (Hsa)
- Csnk2a1: marker via orthology, IEA based on CSNK2A1 (Hsa)
- Ctcf: marker via orthology, IEA based on CTCF (Hsa)
- Ctla4 (cytotoxic T-lymphocyte-associated protein 4): implicated via orthology, IEA based on CTLA4 (Hsa)
- Ctsb: marker via orthology, IEA based on CTSB (Hsa)
- Ctsd (cathepsin D): implicated via orthology, IEA based on CTSD (Hsa)
- Cyb5r3: implicated via orthology, IEA based on CYB5R3 (Hsa)
- Cyp17a1: implicated via orthology, IEA based on CYP17A1 (Hsa)
- Cyp19a1: implicated via orthology, IEA based on CYP19A1 (Hsa)
- Cyp1a1: implicated via orthology, IEA based on CYP1A1 (Hsa)
- Cyp1a2 (cytochrome P450, family 1, subfamily a, polypeptide 2): implicated via orthology, IEA based on CYP1A2 (Hsa)
- Cyp1b1: implicated via orthology, IEA based on CYP1B1 (Hsa)
- Cyp2c24: implicated via orthology, IEA based on CYP2C19 (Hsa)
- Cyp2c55: implicated via orthology, IEA based on CYP2C19 (Hsa)
- Cyp2c6: implicated via orthology, IEA based on CYP2C19 (Hsa)
- Cyp2c66 (cytochrome P450, family 2, subfamily c, polypeptide 66): implicated via orthology, IEA based on CYP2C19 (Hsa)
- Cyp3a2: implicated via orthology, IEA based on CYP3A4 (Hsa)
- Cyp3a62: implicated via orthology, IEA based on CYP3A4 (Hsa)
- Cyp3a9: implicated via orthology, IEA based on CYP3A4 (Hsa)
- Ddr1: marker via orthology, IEA based on DDR1 (Hsa)
- Dll4 (delta like canonical Notch ligand 4): marker via orthology, IEA based on DLL4 (Hsa)
- Dmtf1: implicated via orthology, IEA based on DMTF1 (Hsa)
- Dmtf1l: implicated via orthology, IEA based on DMTF1 (Hsa)
- Dmtf1l2: implicated via orthology, IEA based on DMTF1 (Hsa)
- Dpm1: implicated via orthology, IEA based on DPM1 (Sce)
- Dusp1 (dual specificity phosphatase 1): implicated via orthology, IEA based on DUSP1 (Hsa) | marker via orthology, IEA based on DUSP1 (Hsa)
- Dusp6: marker via orthology, IEA based on DUSP6 (Hsa)
- Ebag9: implicated via orthology, IEA based on EBAG9 (Hsa)
- Egfr: marker via orthology, IEA based on EGFR (Hsa)
- Egr1: marker via orthology, IEA based on EGR1 (Hsa) | marker, IEP PMID:9212230
- Eif3h: implicated via orthology, IEA based on EIF3H (Hsa)
- Eng: implicated via orthology, IEA based on ENG (Hsa)
- Enpp2: implicated via orthology, IEA based on ENPP2 (Hsa)
- Epo (erythropoietin): marker via orthology, IEA based on EPO (Hsa)
- Epor: marker via orthology, IEA based on EPOR (Hsa)
- Erbb2: implicated via orthology, IEA based on ERBB2 (Hsa), Erbb2 (Mmu)
- Ercc1: implicated via orthology, IEA based on ERCC1 (Hsa)
- Ercc2: implicated via orthology, IEA based on ERCC2 (Hsa)
- Espl1 (extra spindle pole bodies like 1, separase): implicated via orthology, IEA based on Espl1 (Mmu)
- Esr1: implicated via orthology, IEA based on ESR1 (Hsa); IEA based on ESR1 (Hsa), Esr1 (Mmu) | marker via orthology, IEA based on ESR1 (Hsa)
- Esr2: implicated via orthology, IEA based on ESR2 (Hsa) | implicated, IDA PMID:23700476
- F10 (coagulation factor X): implicated via orthology, IEA based on F10 (Hsa)
- F11r (F11 receptor): marker via orthology, IEA based on F11R (Hsa)
- F5: implicated via orthology, IEA based on F5 (Hsa)
- F7: marker via orthology, IEA based on F7 (Hsa)
- Fanca: implicated via orthology, IEA based on FANCA (Hsa)
- Fancc: implicated via orthology, IEA based on FANCC (Hsa)
- Fancd2: marker via orthology, IEA based on FANCD2 (Hsa)
- Fas: implicated via orthology, IEA based on FAS (Hsa)
- Fen1: marker via orthology, IEA based on FEN1 (Hsa)
- Fgf2: marker via orthology, IEA based on FGF2 (Hsa)
- Fgf8: marker via orthology, IEA based on FGF8 (Hsa)
- Fgfr2: implicated via orthology, IEA based on FGFR2 (Hsa)
- Fgfr3: marker via orthology, IEA based on FGFR3 (Hsa)
- Flt1: marker, IEP PMID:10604730
- Foxa1: implicated via orthology, IEA based on FOXA1 (Hsa)
- Fubp1 (far upstream element binding protein 1): marker via orthology, IEA based on FUBP1 (Hsa)
- Ghr: marker via orthology, IEA based on GHR (Hsa)
- Ghrh: marker via orthology, IEA based on GHRH (Hsa)
- Gnrh1: implicated via orthology, IEA based on GNRH1 (Hsa)
- Gpx1: implicated via orthology, IEA based on GPX1 (Hsa)
- Grb2: implicated via orthology, IEA based on GRB2 (Hsa)
- Gstm1: implicated via orthology, IEA based on GSTM1 (Hsa)
- Gstm2: implicated via orthology, IEA based on GSTM1 (Hsa)
- Gstp1: implicated via orthology, IEA based on GSTP1 (Hsa)
- Gstt1: implicated via orthology, IEA based on GSTT1 (Hsa)
- H19: implicated via orthology, IEA based on H19 (Hsa)
- Hfe: implicated via orthology, IEA based on HFE (Hsa)
- Hgf: implicated via orthology, IEA based on Hgf (Mmu)
- Hmmr: implicated via orthology, IEA based on HMMR (Hsa)
- Icam1: marker via orthology, IEA based on ICAM1 (Hsa)
- Ifng (interferon gamma): implicated via orthology, IEA based on IFNG (Hsa)
- Igf1: marker, IEP PMID:17584969
- Igf1r: implicated via orthology, IEA based on IGF1R (Hsa)
- Igf2: marker via orthology, IEA based on IGF2 (Hsa)
- Igfbp1: marker via orthology, IEA based on IGFBP1 (Hsa)
- Igfbp3: implicated via orthology, IEA based on IGFBP3 (Hsa)
- Igfbp6: marker via orthology, IEA based on IGFBP6 (Hsa)
- Ikbkb: implicated via orthology, IEA based on IKBKB (Hsa)
- Il13ra2: implicated via orthology, IEA based on IL13RA2 (Hsa)
- Il18: marker via orthology, IEA based on IL18 (Hsa)
- Il1b: implicated via orthology, IEA based on IL1B (Hsa)
- Il6: implicated via orthology, IEA based on IL6 (Hsa)
- Insr: marker via orthology, IEA based on INSR (Hsa)
- Itga1: marker via orthology, IEA based on ITGA1 (Hsa)
- Jun (Jun proto-oncogene, AP-1 transcription factor subunit): marker via orthology, IEA based on JUN (Hsa)
- Kat2b: marker via orthology, IEA based on KAT2B (Hsa)
- Kat5: marker via orthology, IEA based on KAT5 (Hsa)
- Kat6b: implicated via orthology, IEA based on KAT6B (Hsa)
- Kat7 (lysine acetyltransferase 7): marker via orthology, IEA based on KAT7 (Hsa)
- Kat8: marker via orthology, IEA based on KAT8 (Hsa)
- Kdm1a: marker, IEP PMID:23516587 | marker via orthology, IEA based on KDM1A (Hsa)
- Kdm3b: marker via orthology, IEA based on KDM3B (Hsa)
- Kdm4a: marker via orthology, IEA based on KDM4A (Hsa)
- Kdm4b: implicated via orthology, IEA based on KDM4B (Hsa) | marker via orthology, IEA based on KDM4B (Hsa)
- Kdm4c: implicated via orthology, IEA based on KDM4C (Hsa)
- Kdm5a: marker via orthology, IEA based on KDM5A (Hsa)
- Kdm5b (lysine demethylase 5B): implicated via orthology, IEA based on KDM5B (Hsa)
- Kdm5c: marker via orthology, IEA based on KDM5C (Hsa)
- Kdm6a: marker via orthology, IEA based on KDM6A (Hsa)
- Kdm8: marker via orthology, IEA based on KDM8 (Hsa)
- Kdr: marker via orthology, IEA based on KDR (Hsa)
- Kif11: implicated via orthology, IEA based on CIN8 (Sce)
- Kiss1r: marker via orthology, IEA based on KISS1R (Hsa)
- Klk1: marker via orthology, IEA based on KLK3 (Hsa)
- Klk1b3: marker via orthology, IEA based on KLK3 (Hsa)
- Klk1c10: marker via orthology, IEA based on KLK3 (Hsa)
- Klk1c12 (kallikrein 1-related peptidase C12): marker via orthology, IEA based on KLK3 (Hsa)
- Klk1c2: marker via orthology, IEA based on KLK3 (Hsa)
- Klk1c3: marker via orthology, IEA based on KLK3 (Hsa)
- Klk1c4: marker via orthology, IEA based on KLK3 (Hsa)
- Klk1c6: marker via orthology, IEA based on KLK3 (Hsa)
- Klk1c8: marker via orthology, IEA based on KLK3 (Hsa)
- Klk1c9: marker via orthology, IEA based on KLK3 (Hsa)
- Klk4: marker via orthology, IEA based on KLK4 (Hsa)
- Kmt2b: marker via orthology, IEA based on KMT2B (Hsa)
- Kmt2d: marker via orthology, IEA based on KMT2D (Hsa)
- Kmt2e: marker via orthology, IEA based on KMT2E (Hsa)
- Kras: implicated via orthology, IEA based on KRAS (Hsa)
- Krt81: implicated via orthology, IEA based on KRT81 (Hsa)
- Krt86: implicated via orthology, IEA based on KRT81 (Hsa)
- Krt87 (keratin 87): implicated via orthology, IEA based on KRT81 (Hsa)
- Ksr1 (kinase suppressor of ras 1): marker via orthology, IEA based on KSR1 (Hsa)
- L3mbtl1: marker via orthology, IEA based on L3MBTL1 (Hsa)
- Lep: marker via orthology, IEA based on LEP (Hsa)
- Letmd1: marker via orthology, IEA based on LETMD1 (Hsa)
- Lhcgr: implicated via orthology, IEA based on LHCGR (Hsa)
- Lnpep: marker via orthology, IEA based on LNPEP (Hsa)
- LOC120102505: implicated via orthology, IEA based on CKS1 (Sce)
- Lpar1: implicated via orthology, IEA based on LPAR1 (Hsa)
- Lpar2: implicated via orthology, IEA based on LPAR2 (Hsa)
- Lpar3: implicated via orthology, IEA based on LPAR3 (Hsa)
- Lsp1: implicated via orthology, IEA based on LSP1 (Hsa)
- Lta (lymphotoxin alpha): implicated via orthology, IEA based on LTA (Hsa)
- Manf: implicated via orthology, IEA based on MANF (Hsa)
- Map2k1: marker via orthology, IEA based on MAP2K1 (Hsa)
- Map2k2: marker via orthology, IEA based on MAP2K2 (Hsa)
- Map2k3: marker via orthology, IEA based on MAP2K3 (Hsa)
- Map3k1: implicated via orthology, IEA based on MAP3K1 (Hsa) | marker via orthology, IEA based on MAP3K1 (Hsa)
- Map3k8: marker via orthology, IEA based on MAP3K8 (Hsa)
- Mapk1: marker via orthology, IEA based on MAPK1 (Hsa)
- Mapk15: marker via orthology, IEA based on MAPK15 (Hsa)
- Mapt: marker via orthology, IEA based on MAPT (Hsa)
- Mcph1: implicated via orthology, IEA based on MCPH1 (Hsa)
- Mdm2: marker, IEP PMID:15844214
- Met: implicated via orthology, IEA based on Met (Mmu)
- Mgmt: implicated via orthology, IEA based on MGMT (Hsa) | marker via orthology, IEA based on MGMT (Hsa)
- Mier3: marker via orthology, IEA based on MIER3 (Hsa) | implicated via orthology, IEA based on MIER3 (Hsa)
- Mir143: marker via orthology, IEA based on MIR143 (Hsa)
- Mir145: marker via orthology, IEA based on MIR145 (Hsa)
- Mir152: marker via orthology, IEA based on MIR152 (Hsa)
- Mir21 (microRNA 21): marker via orthology, IEA based on MIR21 (Hsa) | marker, IEP PMID:32157513
- Mir221: marker, IEP PMID:32157513
- Mir222: marker, IEP PMID:32157513
- Mir31: marker via orthology, IEA based on MIR31 (Hsa)
- Mir429: marker, IEP PMID:32157513
- Mir494 (microRNA 494): marker via orthology, IEA based on MIR494 (Hsa)
- Mki67: implicated via orthology, IEA based on MKI67 (Hsa) | marker via orthology, IEA based on MKI67 (Hsa)
- Mmp1: marker via orthology, IEA based on MMP1 (Hsa) | implicated via orthology, IEA based on MMP1 (Hsa)
- Mmp1b: marker via orthology, IEA based on MMP1 (Hsa) | implicated via orthology, IEA based on MMP1 (Hsa)
- Mmp3: implicated via orthology, IEA based on MMP3 (Hsa)
- Mmp8 (matrix metallopeptidase 8): marker via orthology, IEA based on MMP8 (Hsa)
- Mre11: implicated via orthology, IEA based on MRE11 (Sce)
- Msh2: implicated via orthology, IEA based on MSH2 (Sce); IEA based on MSH2 (Hsa)
- Msh6: implicated via orthology, IEA based on MSH6 (Sce)
- mt-Atp6: implicated via orthology, IEA based on ATP6 (Sce)
- Muc1 (mucin 1, cell surface associated): implicated via orthology, IEA based on MUC1 (Hsa)
- Myc: implicated via orthology, IEA based on MYC (Hsa), Myc (Mmu); IEA based on MYC (Hsa) | marker, IEP PMID:22614519
- Myd88: marker via orthology, IEA based on MYD88 (Hsa)
- Nbn (nibrin): marker via orthology, IEA based on NBN (Hsa) | implicated via orthology, IEA based on NBN (Hsa)
- Ncoa3: implicated via orthology, IEA based on NCOA3 (Hsa) | implicated, IDA PMID:20051871
- Ncoa6: implicated via orthology, IEA based on NCOA6 (Hsa)
- Ncor2: marker via orthology, IEA based on NCOR2 (Hsa)
- Nfkb1: implicated via orthology, IEA based on NFKB1 (Hsa)
- Nme1: marker via orthology, IEA based on NME1 (Hsa)
- Nod2 (nucleotide-binding oligomerization domain containing 2): implicated via orthology, IEA based on NOD2 (Hsa)
- Nos3 (nitric oxide synthase 3): implicated via orthology, IEA based on NOS3 (Hsa)
- Nqo1: marker, IEP PMID:28264783 | marker via orthology, IEA based on NQO1 (Hsa)
- Nqo2: implicated via orthology, IEA based on NQO2 (Hsa)
- Nuf2 (NUF2 component of NDC80 kinetochore complex): marker via orthology, IEA based on NUF2 (Hsa)
- Ogg1: implicated via orthology, IEA based on OGG1 (Hsa)
- Pak1: marker via orthology, IEA based on PAK1 (Hsa)
- Pdgfa: marker via orthology, IEA based on PDGFA (Hsa)
- Pdgfrb (platelet derived growth factor receptor beta): marker via orthology, IEA based on PDGFRB (Hsa)
- Pgf: marker via orthology, IEA based on PGF (Hsa)
- Phb1: implicated via orthology, IEA based on PHB1 (Hsa)
- Phb1l2: implicated via orthology, IEA based on PHB1 (Hsa)
- Pik3ca: implicated via orthology, IEA based on PIK3CA (Hsa), Pik3ca (Mmu)
- Plau: implicated, IDA PMID:19500378 | marker via orthology, IEA based on PLAU (Hsa)
- Plcg1: marker via orthology, IEA based on PLCG1 (Hsa)
- Plpp4: marker via orthology, IEA based on PLPP4 (Hsa)
- Pmepa1: marker via orthology, IEA based on PMEPA1 (Hsa)
- Pms2: marker via orthology, IEA based on PMS2 (Hsa)
- Pon1: implicated via orthology, IEA based on PON1 (Hsa)
- Ppm1d: implicated via orthology, IEA based on PPM1D (Hsa)
- Ppp2r2b: implicated via orthology, IEA based on PPP2R2B (Hsa)
- Pramef12 (PRAME family member 12): marker via orthology, IEA based on PRAME (Hsa)
- Pramex1: marker via orthology, IEA based on PRAME (Hsa)
- Prkaa1: implicated via orthology, IEA based on PRKAA1 (Hsa)
- Psen2: implicated via orthology, IEA based on PSEN2 (Hsa)
- Pten: implicated via orthology, IEA based on PTEN (Hsa) | marker via orthology, IEA based on PTEN (Hsa)
- Ptges3: marker via orthology, IEA based on PTGES3 (Hsa)
- Ptgs1: marker via orthology, IEA based on PTGS1 (Hsa)
- Ptk2b: implicated via orthology, IEA based on PTK2B (Hsa)
- Ptpn13 (protein tyrosine phosphatase, non-receptor type 13): implicated via orthology, IEA based on PTPN13 (Hsa)
- Rac1: marker via orthology, IEA based on RAC1 (Hsa)
- Rad50: implicated via orthology, IEA based on RAD50 (Sce)
- Rad51 (RAD51 recombinase): implicated via orthology, IEA based on RAD51 (Hsa); IEA based on RAD51 (Hsa), RAD51 (Sce) | marker via orthology, IEA based on RAD51 (Hsa)
- Rad54l: implicated via orthology, IEA based on RAD54L (Hsa)
- Rassf1 (Ras association domain family member 1): implicated via orthology, IEA based on RASSF1 (Hsa)
- Rb1cc1: implicated via orthology, IEA based on RB1CC1 (Hsa)
- Rel: marker via orthology, IEA based on REL (Hsa)
- Relb: marker via orthology, IEA based on RELB (Hsa)
- Rerg: marker via orthology, IEA based on RERG (Hsa)
- Rhoa: marker via orthology, IEA based on RHOA (Hsa)
- Rhob: marker via orthology, IEA based on RHOB (Hsa)
- Rhoc: marker via orthology, IEA based on RHOC (Hsa)
- Rnasel: implicated via orthology, IEA based on RNASEL (Hsa)
- Rnf20: implicated via orthology, IEA based on RNF20 (Hsa)
- RT1-Ba: implicated via orthology, IEA based on HLA-DQA1 (Hsa)
- RT1-Db1: implicated via orthology, IEA based on HLA-DRB1 (Hsa)
- RT1-Db2: implicated via orthology, IEA based on HLA-DRB1 (Hsa)
- Runx2: marker via orthology, IEA based on RUNX2 (Hsa)
- Runx3: implicated via orthology, IEA based on RUNX3 (Hsa)
- Sec14l1: implicated via orthology, IEA based on SEC14 (Sce)
- Sec14l2: implicated via orthology, IEA based on SEC14 (Sce)
- Sec14l3: implicated via orthology, IEA based on SEC14 (Sce)
- Sec14l5: implicated via orthology, IEA based on SEC14 (Sce)
- Serpine1: marker via orthology, IEA based on SERPINE1 (Hsa)
- Setd5: marker via orthology, IEA based on SETD5 (Hsa)
- Shc1: marker via orthology, IEA based on SHC1 (Hsa)
- Shmt1: implicated via orthology, IEA based on SHMT1 (Hsa)
- Six1 (SIX homeobox 1): marker via orthology, IEA based on SIX1 (Hsa)
- Skp2: marker via orthology, IEA based on SKP2 (Hsa)
- Slc22a18: implicated via orthology, IEA based on SLC67A1 (Hsa)
- Smarca4: implicated via orthology, IEA based on Smarca4 (Mmu)
- Sncg: marker via orthology, IEA based on SNCG (Hsa)
- Snw1: implicated via orthology, IEA based on SNW1 (Hsa)
- Sod2: implicated via orthology, IEA based on SOD2 (Hsa)
- Sox2: implicated via orthology, IEA based on SOX2 (Hsa)
- Spint1: marker via orthology, IEA based on SPINT1 (Hsa)
- Srsf5: marker via orthology, IEA based on SRSF5 (Hsa)
- Stat1: marker via orthology, IEA based on STAT1 (Hsa) | implicated via orthology, IEA based on Stat1 (Mmu)
- Stat3: implicated via orthology, IEA based on STAT3 (Hsa)
- Stat4: marker via orthology, IEA based on STAT1 (Hsa) | implicated via orthology, IEA based on Stat1 (Mmu)
- Sult1a1: implicated via orthology, IEA based on SULT1A1 (Hsa)
- Sult1e1: implicated via orthology, IEA based on SULT1E1 (Hsa)
- Syt13: marker via orthology, IEA based on SYT13 (Hsa)
- Tcf7l2: implicated via orthology, IEA based on TCF7L2 (Hsa)
- Terc: marker via orthology, IEA based on TERC (Hsa)
- Terf1: marker via orthology, IEA based on TERF1 (Hsa)
- Tes: marker via orthology, IEA based on TES (Hsa)
- Tesl: marker via orthology, IEA based on TES (Hsa)
- Tesl1: marker via orthology, IEA based on TES (Hsa)
- Tesl2 (testin LIM domain protein like 2): marker via orthology, IEA based on TES (Hsa)
- Tet2: marker via orthology, IEA based on TET2 (Hsa)
- Tfrc: marker via orthology, IEA based on TFRC (Hsa)
- Tgfb1: implicated via orthology, IEA based on TGFB1 (Hsa) | marker via orthology, IEA based on TGFB1 (Hsa)
- Tgfb2: implicated via orthology, IEA based on TGFB2 (Hsa)
- Thra: marker via orthology, IEA based on THRA (Hsa)
- Thrb: marker via orthology, IEA based on THRB (Hsa) | implicated, IDA PMID:20082849
- Timp1: marker via orthology, IEA based on TIMP1 (Hsa)
- Timp3: marker via orthology, IEA based on TIMP3 (Hsa)
- Tk1: marker via orthology, IEA based on TK1 (Hsa)
- Tlr2: implicated via orthology, IEA based on TLR2 (Hsa)
- Tlr4: implicated via orthology, IEA based on TLR4 (Hsa)
- Tlr9: marker via orthology, IEA based on TLR9 (Hsa)
- Tnf (tumor necrosis factor): marker via orthology, IEA based on TNF (Hsa) | implicated via orthology, IEA based on TNF (Hsa)
- Tnfaip3: implicated via orthology, IEA based on TNFAIP3 (Hsa)
- Tp53 (tumor protein p53): implicated via orthology, IEA based on TP53 (Hsa), Trp53 (Mmu)
- Tp73: implicated via orthology, IEA based on TP73 (Hsa)
- Triap1: implicated via orthology, IEA based on MDM35 (Sce)
- Tsc1 (TSC complex subunit 1): marker via orthology, IEA based on TSC1 (Hsa)
- Tsc2: marker via orthology, IEA based on TSC2 (Hsa)
- Tsg101: marker via orthology, IEA based on TSG101 (Hsa) | implicated via orthology, IEA based on TSG101 (Hsa)
- Tuba1a: implicated via orthology, IEA based on TUB3 (Sce)
- Tuba1a-ps1: implicated via orthology, IEA based on TUB3 (Sce)
- Tuba1b: implicated via orthology, IEA based on TUB3 (Sce)
- Tuba1c: implicated via orthology, IEA based on TUB3 (Sce)
- Tuba3a: implicated via orthology, IEA based on TUB3 (Sce)
- Tuba3b: implicated via orthology, IEA based on TUB3 (Sce)
- Tuba4a: implicated via orthology, IEA based on TUB3 (Sce)
- Tubal3: implicated via orthology, IEA based on TUB3 (Sce)
- Tut4 (terminal uridylyl transferase 4): marker via orthology, IEA based on TUT4 (Hsa)
- Twist1: implicated via orthology, IEA based on TWIST1 (Hsa)
- Ubr5: implicated via orthology, IEA based on UBR5 (Hsa)
- Ugt1a1: implicated via orthology, IEA based on UGT1A1 (Hsa)
- Urod: marker via orthology, IEA based on UROD (Hsa)
- Vdr: implicated via orthology, IEA based on VDR (Hsa)
- Wif1: implicated via orthology, IEA based on WIF1 (Hsa)
- Wnt1: implicated via orthology, IEA based on Wnt1 (Mmu)
- Wnt2: marker via orthology, IEA based on WNT2 (Hsa)
- Wnt7b: marker via orthology, IEA based on WNT7B (Hsa)
- Wnt9a: marker via orthology, IEA based on WNT9A (Hsa)
- Wrap53: marker via orthology, IEA based on WRAP53 (Hsa)
- Wrn: implicated via orthology, IEA based on WRN (Hsa)
- Wt1: marker via orthology, IEA based on WT1 (Hsa)
- Xiap: marker via orthology, IEA based on XIAP (Hsa)
- Xpo5: implicated via orthology, IEA based on XPO5 (Hsa)
- Xrcc3: implicated via orthology, IEA based on XRCC3 (Hsa)
- Zfhx3: marker via orthology, IEA based on ZFHX3 (Hsa)
- Zfp36: marker via orthology, IEA based on ZFP36 (Hsa)

Further genes annotated to more specific terms (160):
Fosl1, Kdm6b, Top2a, Vegfc, Ccnd1, Ezh2, Socs2, Ang2, Thoc5, Bin1, Mxi1, Ptprb, Vegfa, Faslg, Srd5a2, Eno2, Ccnd3, Map2k4, Prkca, Kit, Bnip3, Stk11, Nefl, Carm1, Klk6,
Ptges, Xrcc1, Akr1c13, Tnfrsf10b, Rrm2, Mtus1, Hoxb7, Srd5a1, Hoxb13, Crkl, Hsd17b1, Acod1, Atp7b, Bcl2l10, Tert, Mdc1, Amacr, Lzts1, Mthfr, Akr1c3l1, Rb1, Erbb3, Akr1c12l1, Cat, Igf2r,
Ptk2, Ccn6, Brms1, Klk10, Src, Mmp2, Kiss1, Rtel1, Cd82, Tff1, Cyp24a1, Fzd1, Prkci, Frmd3, Cd40, Akr1c14, Arpc2, Cdc25a, Birc5, Fanci, Fzd2, Pgr, Mmp9, Mast1, Rad51d,
Parl, Fgd1, Ager, Smad2, Cadm1, Ar, Prss8, Tymp, Cd46l1, Pak2, Il13, Anxa2, Rela, Akr1c19, Timp4, Abcb1a, Ncoa4, Psmb9, Slco1b2, Hdac1, Abcg2, Dcn, Mmp13, Ctnnb1, Bsg,
Pcna, Hif1a, Ep300, Abcg3l4, Stat5a, Akr1c3, Abcg3l2, Abcg3, Fhit, Mmp14, Ang, Dlg1, Akr1c1, Plk1, Socs3, Foxc1, Tmbim6, Sox4, Abcb1b, Cdc25b, Socs1, Mlh1, Cd46, Jup, Barhl1,
Erbb4, Plk4, Fbxo11, Cd9, Plk3, Ccl5, Pdgfra, Timp2, Inha, Csnk1e, Palb2, Ntrk3, Ca9, Ptgs2, Rad51c, Cxcl12, Ulk3, Cd40lg, Abce1, Casp6, Hdac1l, Cdkn1a, Rictor, Notch4, Ncoa1,
Ctnna1, Cd44, Anxa1, Afdn, Polh, Adgrb1, Cd59b, St14, Bcl2, Pole

Disease: breast cancer
An organ system cancer that originates in the mammary gland.
Identifier: DOID:1612
Synonyms: BRCATA; breast malignant neoplasms; breast malignant tumor; breast malignant tumors; cancer of breast; malignant neoplasm breast
Parent terms: is a organ system cancer; is a Breast Neoplasms
Child terms with annotated genes: female breast cancer (9); HER2 negative breast cancer (6); hormone receptor-positive breast cancer (3); hormone receptor-negative breast cancer (7); male breast cancer (2); breast sarcoma (3); breast carcinoma (223); hereditary breast ovarian cancer syndrome (5)
